Transcription factor: RBCK1 (RANBP2-type and C3HC4-type zinc finger containing 1)
Species: Homo sapiens
Database: ChEA3 tissue library, cervix
Content: genes co-expressed with the factor in samples of this tissue

Co-expressed genes (300):
ARAF, GPX1, ACTMAP, ABTB1, SLC16A8, S1PR4, SMOX, SPPL2B, SLC8B1, PIM1, TNFRSF1A, HGS, SIN3B, ANGPTL4, BTBD2, GAA, ARRDC2, SCNN1D, CCDC120, ELF3, FBXW4, ZNF672, SEMA4B, KRT16P1, PRR14,
ULK1, CC2D1A, TICAM1, UCKL1, LTK, MED25, NLRX1, TRIM29, BAG6, UPF1, C11orf86, IER3, UBASH3A, CFD, FBN3, STAT5A, APEX2, TMEM259, SCAMP2, NOXA1, SETD1B, ZNF395, NPEPL1, STXBP2, CREB3L3,
ENO2, RNF208, TMEM219, ZFYVE19, HSD3B7, LTBP4, GRB7, CYP2S1, EEFSEC, GPRC5A, GARIN5A, PDCD7, RARA, ADM, CYP1A1, CIB1, FA2H, ZFPL1, MAP3K10, TNFAIP2, MATK, EPS8L3, ITGA5, PCED1A, FAHD2P1,
PITPNM1, IZUMO4, SLC16A5, SHKBP1, RNPEPL1, RP11-5A19.5, RP11-799D4.1, RHOF, MKNK2, IRF3, RAB11B, ARHGAP45, MEGF6, SEMA3B, ANKRD24, DOT1L, PTPRH, SYDE1, RP11-565P22.6, SERPINF2, PLIN2, WFIKKN1, C1orf226, PLIN3, RP4-669L17.8,
PHETA1, RPLP1, ENGASE, PFKL, DDIT4, MYO1G, TFE3, LOXL2, SLC6A7, HLA-A, KDM6B, ACADS, TMPRSS3, PTPRR, ACSL5, ZNF579, HPCAL1, TRPT1, LPIN2, PKN1, SYVN1, CYBA, TSC22D4, RAVER1, DND1P1,
ZNF524, ZNF385A, PRKAR1B, IDUA, CCN5, RP13-254B10.1, FZD10, ADAMTS7P3, HMG20B, ATG13, CYSRT1, PITPNM3, CACNG6, SF3A2, PTPN23, DYRK1B, AKAP12, CA9, ABCG1, SRMS, SBK3, MB, WASH7P, EGFL7, ANO8,
KIAA0319, AGPAT2, CAPG, KCNAB2, GRIN2D, STX4, PPP1R3G, MRM1, SLC6A10P, NR1H2, PGLS, PLA2G4B, RP11-298A10.2, PPP2R3B, PRICKLE3, EFHD2, CCDC187, MUC13, TWF2, R3HDM4, BORCS8-MEF2B, WIZ, PLD3, MAP1S, RNH1,
EPS8L2, SAMD10, CORO7, FCHO1, HLA-U, RHBDF2, PPP1R12C, BLVRB, UNC93B1, NR1D1, MSLN, OSBP2, UBQLN2, GKN1, PRKCG, NUDT18, SEMA4A, RELA, SETD1A, RUSF1, RP4-583P15.15, MAFK, JUP, SNX33, RHOT1P1,
LIME1, NFKBIL1, CLIC5, GCHFR, SYNGR2, MFSD12, PCSK4, MBD6, PRSS41, DPP7, BAIAP3, EGLN3, RPS28P7, IRGC, MOB3A, SSTR5, CDC42EP4, FRS3, POLD1, HSF4, GRK2, AC090505.5, AGTRAP, IGFBP3, C8orf58,
DMTN, C1QTNF12, NXPE2, FBRSL1, KIF21B, SEZ6L2, GTPBP3, PTK6, PPP6R1, FOXF2, RNF44, OAZ1, NTS, JMJD7-PLA2G4B, RGL3, NOL3, NDRG1, AC004951.5, EMD, TRIM8, DHRS7C, ZNF768, SLC27A3, CAMSAP3, CYP2W1,
KMT2B, ZMIZ2, FAAHP1, HAPLN2, QSOX1, TEX264, CLCN7, KRT8P43, RASSF7, TAFAZZIN, TMEM221, RIN1, LHPP, PRSS36, ELK1, MEN1, MESP1, ZNF653, RP13-128O4.3, PPFIA4, EVPLL, TFR2, RPS16, SERPINB1, TRIM15,
GDI1, FOLR1, ZNF358, ODAM, LMTK1, CDK16, FOXN1, RP11-460E7.8, KAT2A, CEBPB, SAMD1, MAP4K2, PNCK, UPK3BP1, BMS1P11, IGLJCOR18, MYO15B, RAB24, SSR4, GHDC, SPINDOC, NUDT8, SBNO2, PRSS21, C3
